# GO0005615 extracellular space

Organism: Homo sapiens
Source: miEAA, miRWalk GO mature

microRNAs (219):
hsa-miR-24-3p, hsa-miR-299-5p, hsa-miR-516a-5p, hsa-miR-15a-5p, hsa-miR-181b-5p, hsa-miR-373-3p, hsa-miR-124-3p, hsa-miR-142-3p, hsa-miR-27a-3p, hsa-miR-33a-5p, hsa-miR-199a-3p, hsa-miR-149-5p, hsa-miR-338-3p, hsa-miR-663a, hsa-miR-30d-5p, hsa-miR-132-3p, hsa-miR-877-3p, hsa-miR-196a-5p, hsa-miR-221-3p, hsa-miR-181d-5p, hsa-miR-874-3p, hsa-miR-200a-3p, hsa-let-7f-5p, hsa-let-7e, hsa-miR-7-5p,
hsa-miR-214-3p, hsa-miR-100-5p, hsa-miR-520b-3p, hsa-miR-365a-3p, hsa-miR-26a-5p, hsa-miR-107, hsa-miR-34b-5p, hsa-miR-488-3p, hsa-miR-425-5p, hsa-miR-222-3p, hsa-miR-577, hsa-miR-126-3p, hsa-miR-106a-5p, hsa-miR-16-5p, hsa-miR-301a-3p, hsa-miR-1256, hsa-miR-454-5p, hsa-miR-204-5p, hsa-miR-103a-3p, hsa-miR-10b-5p, hsa-miR-138-5p, hsa-miR-1229-3p, hsa-miR-520g-3p, hsa-let-7d-5p, hsa-miR-23b-3p,
hsa-miR-92b-5p, hsa-miR-374a-5p, hsa-miR-361-5p, hsa-miR-671-5p, hsa-miR-3928-3p, hsa-miR-191-5p, hsa-miR-505-3p, hsa-miR-324-3p, hsa-miR-101-3p, hsa-miR-181a-5p, hsa-miR-9-5p, hsa-miR-17-3p, hsa-miR-98-5p, hsa-miR-501-5p, hsa-miR-200b-3p, hsa-miR-500a-3p, hsa-miR-345-5p, hsa-miR-339-5p, hsa-miR-615-5p, hsa-miR-19a-3p, hsa-miR-197-3p, hsa-miR-20b-5p, hsa-miR-148a-3p, hsa-miR-29a-3p, hsa-miR-1180-3p,
hsa-miR-18a-5p, hsa-miR-1301-3p, hsa-let-7c-5p, hsa-miR-144-3p, hsa-miR-760, hsa-miR-10a-5p, hsa-miR-148b-3p, hsa-miR-484, hsa-miR-423-5p, hsa-miR-328-3p, hsa-miR-145-5p, hsa-miR-1260b, hsa-let-7e-5p, hsa-miR-122-5p, hsa-miR-30c-5p, hsa-miR-143-3p, hsa-miR-504-5p, hsa-miR-562, hsa-miR-206, hsa-miR-186-5p, hsa-miR-99b-3p, hsa-miR-302a-3p, hsa-miR-378a-5p, hsa-miR-93-3p, hsa-miR-20a-5p,
hsa-miR-181c-5p, hsa-miR-449a, hsa-miR-223-3p, hsa-miR-375-3p, hsa-miR-140-5p, hsa-miR-520h, hsa-miR-342-3p, hsa-miR-199b-5p, hsa-let-7b-5p, hsa-miR-454-3p, hsa-miR-34b-3p, hsa-miR-92a-3p, hsa-miR-30e-3p, hsa-miR-652-3p, hsa-miR-296-3p, hsa-miR-378a-3p, hsa-miR-503-5p, hsa-miR-330-5p, hsa-miR-130b-3p, hsa-miR-182-5p, hsa-miR-3200-3p, hsa-miR-26b-3p, hsa-miR-1303, hsa-miR-542-5p, hsa-miR-330-3p,
hsa-miR-135b-5p, hsa-miR-744-5p, hsa-miR-205-5p, hsa-miR-29b-3p, hsa-miR-128-3p, hsa-miR-3619-5p, hsa-miR-194-5p, hsa-miR-342-5p, hsa-miR-516a-3p, hsa-miR-34a-5p, hsa-miR-20a-3p, hsa-miR-32-5p, hsa-miR-769-5p, hsa-miR-155-5p, hsa-miR-192-5p, hsa-miR-92b-3p, hsa-miR-126-5p, hsa-miR-141-3p, hsa-miR-125a-5p, hsa-miR-596, hsa-miR-409-3p, hsa-miR-17-5p, hsa-miR-616-3p, hsa-miR-1-3p, hsa-miR-22-3p,
hsa-miR-23a-3p, hsa-miR-147a, hsa-miR-421, hsa-miR-340-5p, hsa-miR-19b-3p, hsa-miR-133b, hsa-miR-200c-3p, hsa-miR-301b-3p, hsa-miR-615-3p, hsa-miR-320b, hsa-miR-199a-5p, hsa-miR-302d-3p, hsa-miR-30a-3p, hsa-miR-877-5p, hsa-miR-1226-3p, hsa-miR-331-3p, hsa-miR-21-5p, hsa-miR-185-5p, hsa-miR-377-3p, hsa-miR-134-5p, hsa-miR-93-5p, hsa-miR-324-5p, hsa-miR-346, hsa-miR-146a-5p, hsa-miR-150-5p,
hsa-miR-195-5p, hsa-miR-30b-5p, hsa-miR-335-5p, hsa-miR-424-5p, hsa-miR-1296-5p, hsa-miR-133a-3p, hsa-miR-31-5p, hsa-miR-590-3p, hsa-miR-30a-5p, hsa-miR-374b-5p, hsa-miR-633, hsa-miR-27b-3p, hsa-miR-106b-5p, hsa-let-7g-5p, hsa-miR-451a, hsa-miR-455-3p, hsa-miR-18a-3p, hsa-miR-379-5p, hsa-miR-372-3p, hsa-miR-449b-5p, hsa-miR-320a-3p, hsa-miR-152-3p, hsa-miR-215-5p, hsa-miR-211-5p, hsa-miR-193b-3p,
hsa-miR-34c-5p, hsa-miR-130a-3p, hsa-let-7a-5p, hsa-miR-671-3p, hsa-miR-659-3p, hsa-miR-224-5p, hsa-miR-383-5p, hsa-miR-26b-5p, hsa-miR-219a-5p, hsa-miR-423-3p, hsa-let-7i-5p, hsa-miR-203a-3p, hsa-miR-99a-5p, hsa-miR-29c-3p, hsa-miR-146b-5p, hsa-miR-125b-5p, hsa-miR-15b-5p, hsa-miR-218-5p, hsa-miR-25-3p
